Organism: Mus musculus
Source: Mouse Genome Informatics, Mammalian Phenotype annotations of single-gene genotypes

Genes whose perturbation gives this phenotype (2):
- Tnfrsf1a (tumor necrosis factor receptor superfamily, member 1a): Tnfrsf1a<tm1Rsie>/Tnfrsf1a<tm1Rsie> PMID:20457915; Tnfrsf1a<tm1Imx>/Tnfrsf1a<tm1Imx> PMID:20457915
- Bcl3 (B cell leukemia/lymphoma 3): Bcl3<tm1Rie>/Bcl3<tm1Rie> PMID:12055593

Further genes annotated to more specific terms (9):
Cxcl13, Cxcr5, Dock8, Ighm, Ltb, Ltbr, Map3k14, Pcsk1, Tnf

Phenotype: abnormal follicular dendritic cell morphology
any structural anomaly of a cell with extensive dendritic processes found in the B cell areas (primary follicles and germinal centers) of lymphoid tissue; follicular dendritic cells have Fc receptors and C3b receptors, and hold antigen in the form of immune complexes on their surfaces for long periods and can present antigen to B cells during an immune response
Identifier: MP:0008196
Parent terms: is a abnormal immune system cell morphology
Child terms with annotated genes: decreased follicular dendritic cell number (10)
